Organism: Mus musculus
Source: miEAA, GO Annotations indirect mature

microRNAs (49):
- mmu-miR-5119
- mmu-miR-466f-3p
- mmu-miR-297b-3p
- mmu-miR-743b-3p
- mmu-miR-1197-3p
- mmu-miR-883b-5p
- mmu-miR-324-3p
- mmu-miR-34b-5p
- mmu-miR-467g
- mmu-miR-9-5p
- mmu-miR-301b-3p
- mmu-miR-466l-5p
- mmu-miR-451a
- mmu-miR-365-3p
- mmu-miR-17-5p
- mmu-miR-30e-5p
- mmu-miR-466d-5p
- mmu-miR-466i-5p
- mmu-miR-466k
- mmu-miR-466e-3p
- mmu-miR-495-3p
- mmu-miR-297a-5p
- mmu-miR-1192
- mmu-miR-26a-5p
- mmu-miR-541-5p
- mmu-miR-466e-5p
- mmu-miR-7b-5p
- mmu-miR-15a-5p
- mmu-miR-216a-5p
- mmu-miR-1187
- mmu-miR-124-3p
- mmu-miR-669f-3p
- mmu-miR-669m-3p
- mmu-miR-466a-3p
- mmu-let-7b-5p
- mmu-miR-466n-3p
- mmu-miR-149-5p
- mmu-miR-467f
- mmu-miR-340-5p
- mmu-miR-129-2-3p
- mmu-miR-425-5p
- mmu-miR-466a-5p
- mmu-miR-3071-5p
- mmu-miR-24-3p
- mmu-miR-129-1-3p
- mmu-miR-466p-5p
- mmu-miR-743a-3p
- mmu-miR-466d-3p
- mmu-miR-223-3p

microRNA set: membrane depolarization during action potential (GO:0086010)
